# NFIC (nuclear factor I C)

Organism: Homo sapiens
Source: ChEA3 tissue library, hematopoietic
Content: genes co-expressed with the factor in samples of this tissue

Co-expressed genes (300):
HOXC11 RP11-399F4.1 RP11-159H20.3 RP4-663N10.3 ZNF965P OR52E6 AC008069.2 RP11-321L2.3 HMGN1P11 RPE65 OR7E91P RPS20P25 ZBED1P1 SNX18P4 AC005229.7 EDN2 RP11-510M2.4 LAPTM4BP2 RUSC2 KLHL22 SPA17P1 ACCS RP11-420K10.1 RP11-111F5.6 RP11-298I3.5
FSCN3 MRGPRF EIF4A1P3 DEFB4A RP11-366M4.2 SIX2 CTC-360J11.5 TAFA4 PDGFD B3GNT9 FERMT1 WDR45BP1 RABGAP1 GOLGA2P10 RP1-125I3.4 PCOLCE GAPDHP57 PCDHB2 SLFN11 RP11-305E17.4 RP11-794C22.2 IFT140 MMP2 IRX2-DT FN1
HRCT1 FKBP10 NIPBL MTCO1P2 DHDH LOXL1 PDLIM4 GBP1P1 PRRX2 CLK2P1 CHPF CLMP COL6A1 GLIS2 TRAV17 RP11-250H24.2 COL1A2 HTRA1 PPDPF COL6A2 TIMP2 LTBP2 HOXC10 MXRA8 COL16A1
AC006987.4 COL1A1 TPM2 ITGB5 ADAMTS5 CCDC61 FBXL7 PHF8 VASN GPC1 IGFBP6 LAMC1 NIBAN2 STC2 SSR1 CCDC7 RCN3 ENPEP SDC3 HOXD8 SLC16A2 SCARA3 NTM CAV1 CA12
NELFE HOXC9 EPB41L1 RPS6KA2 ITGA3 SLC25A48 CD151 SH3PXD2B MRC2 ANGPTL2 MTND4LP1 TBX18 ENPP1 CEP170B ARL4AP1 ADIRF PIAS3 AC017080.1 EFEMP2 PPM1N CAVIN1 LURAP1L CYB5R3 BDKRB2 TWIST2
CD248 COL6A3 COPZ2 SUOX SERPINE2 LAMB1 GAS6 RP11-326L9.2 FBN1 LMO3 DPYSL3 CCBE1 FSTL1 SEMA3F ANTXR1 PTK7 RPSAP24 HES7 SHC1 OAF ERRFI1 IQCJ-SCHIP1 TUBB3 TGFBI ADRB1
CFAP157 CCN1 DCBLD2 TMEM158 SSC5D RP5-875O13.6 AGRN ITGA11 EMX2 MMP14 SPARC P3H3 FHOD3 RP11-384C12.1 WLS GNG12 QSOX1 PLPP3 SLC1A1 TRNP1 CRIP1P2 ATOH8 PCNX2 HMGN1P14 DPP9
TAFAZZIN MTCO1P15 FGG RP1-159M24.1 TBX15 GPR39 RP11-424C20.2 TRIOBP DCN CAVIN3 THY1 KCNMA1 SOWAHB UBTFL9 LPAR1 CCNDBP1 CNOT12 GLUD1 DDR2 YBX1P1 NLGN2 ABLIM3 SERINC2 NAXD APOA5
FOXQ1 LRP1 FOXD1 IGFBP1 PRR16 HINT3 ZNF66 EFEMP1 NBPF20 LAMA4 CBARP CELF5 NBL1 DKK3 EMILIN1 PCDHGA4 CLDN11 ZBTB45P2 FZD8 AC004386.4 NPM1P41 SNX7 RPL37P1 PGLYRP2 DVL1
RP11-211N8.3 NT5E ARHGEF25 VEGFC CCDC80 PIGB PUDP HNRNPDP1 GNA11 SLC35G6 FNDC4 TMEM171 AMOTL2 AC005517.3 TMEM107 PLOD1 ACTN2 ADAMTS15 ISLR ARMCX2 CTC1 PCDH18 MFGE8 PCBP4 RP11-834C11.12
MUC1 SDR16C5 PLXNA1 DLAT TERT BGN AC009336.19 AGGF1 SCAND3 EPAS1 TNS2 ENG RGMB SYDE1 MYO9B RP3-418A9.3 NNMT RP11-40H20.5 RRAS WNT5A DNER GLIS1 PFN2 PAMR1 LOXL2
NEUROD1 HOXD4 CTD-2062F14.2 SCARF2 LUM LA16C-60G3.7 SH3BP4 RPS3AP46 TSPAN4 GFY ADAMTS18 EXT1 PCDHB7 FOXC2 ARHGAP35 COL5A3 CERCAM DPP6 COL3A1 RP11-326I11.1 NQO1 PPIC FAM20C WNT5B RP11-570P14.1
